regulation of mRNA 3'-end processing
Arabidopsis thaliana, Gene Ontology annotations

Any process that modulates the frequency, rate or extent of mRNA 3'-end processing, any process involved in forming the mature 3' end of an mRNA molecule.

Identifier: GO:0031440
Parent terms: is a regulation of mRNA processing
Regulates: regulates mRNA 3'-end processing
Aspect: biological process
Evidence codes: IMP mutant phenotype

Genes annotated directly (3):
- AT5G40490 (RNA-binding (RRM/RBD/RNP motifs) family protein): involved in, IMP PMID:26099751
- CPSF30 (cleavage and polyadenylation specificity factor 30): involved in, IMP PMID:18545667
- PCFS4 (PCF11P-similar protein 4): involved in, IMP PMID:18298670
